microRNA set: tubulin-glutamic acid ligase activity (GO:0070740)
Species: Homo sapiens
Database: miEAA, GO Annotations indirect mature

microRNAs (118):
hsa-miR-103a-3p, hsa-miR-107, hsa-miR-1227-3p, hsa-miR-1249-5p, hsa-miR-1273h-5p, hsa-miR-1294, hsa-miR-135a-5p, hsa-miR-135b-5p, hsa-miR-136-3p, hsa-miR-143-5p, hsa-miR-147a, hsa-miR-148a-3p, hsa-miR-148b-3p, hsa-miR-149-3p, hsa-miR-152-3p, hsa-miR-15a-5p, hsa-miR-15b-5p, hsa-miR-16-5p, hsa-miR-1825, hsa-miR-195-5p, hsa-miR-24-3p, hsa-miR-25-5p, hsa-miR-30b-3p, hsa-miR-30c-1-3p, hsa-miR-30c-2-3p,
hsa-miR-3121-3p, hsa-miR-3122, hsa-miR-3148, hsa-miR-3183, hsa-miR-335-5p, hsa-miR-3622a-3p, hsa-miR-3622b-3p, hsa-miR-3689a-3p, hsa-miR-3689b-3p, hsa-miR-3689c, hsa-miR-3913-5p, hsa-miR-3925-3p, hsa-miR-3944-5p, hsa-miR-424-5p, hsa-miR-4316, hsa-miR-4426, hsa-miR-4428, hsa-miR-4455, hsa-miR-4475, hsa-miR-4495, hsa-miR-450a-1-3p, hsa-miR-4533, hsa-miR-455-3p, hsa-miR-4647, hsa-miR-4652-3p,
hsa-miR-4662b, hsa-miR-4668-5p, hsa-miR-4677-3p, hsa-miR-4679, hsa-miR-4704-3p, hsa-miR-4723-3p, hsa-miR-4728-5p, hsa-miR-4743-3p, hsa-miR-4747-5p, hsa-miR-497-5p, hsa-miR-5008-3p, hsa-miR-5196-5p, hsa-miR-544b, hsa-miR-545-5p, hsa-miR-548a-3p, hsa-miR-548ar-3p, hsa-miR-548az-3p, hsa-miR-548c-3p, hsa-miR-548e-3p, hsa-miR-548e-5p, hsa-miR-548f-3p, hsa-miR-550b-2-5p, hsa-miR-552-3p, hsa-miR-5582-3p, hsa-miR-574-5p,
hsa-miR-6072, hsa-miR-6499-3p, hsa-miR-6512-3p, hsa-miR-6513-5p, hsa-miR-6516-5p, hsa-miR-658, hsa-miR-6720-5p, hsa-miR-6722-5p, hsa-miR-6728-3p, hsa-miR-6737-3p, hsa-miR-6765-3p, hsa-miR-6769b-3p, hsa-miR-6779-5p, hsa-miR-6780a-5p, hsa-miR-6785-5p, hsa-miR-6788-5p, hsa-miR-6797-5p, hsa-miR-6799-5p, hsa-miR-6807-5p, hsa-miR-6817-3p, hsa-miR-6818-5p, hsa-miR-6838-5p, hsa-miR-6845-3p, hsa-miR-6849-3p, hsa-miR-6867-5p,
hsa-miR-6870-3p, hsa-miR-6873-3p, hsa-miR-6883-5p, hsa-miR-6888-5p, hsa-miR-6889-3p, hsa-miR-6891-3p, hsa-miR-6894-5p, hsa-miR-7106-5p, hsa-miR-7110-3p, hsa-miR-7157-3p, hsa-miR-766-3p, hsa-miR-7703, hsa-miR-7845-5p, hsa-miR-877-3p, hsa-miR-887-5p, hsa-miR-92a-3p, hsa-miR-9500, hsa-miR-98-5p
